TG(16:0/20:4(5Z,8Z,11Z,14Z)/18:4(6Z,9Z,12Z,15Z))
Homo sapiens, Harmonizome dataset HMDB Metabolites of Enzymes

Link: http://www.hmdb.ca/metabolites/HMDB44383
Set type: metabolite
Association: protein-metabolite associations by manual literature curation
Measurement: association by literature curation

Genes (34):
- APOA5 (apolipoprotein A5)
- APOA1 (apolipoprotein A1)
- MGLL (monoglyceride lipase)
- PNLIP (pancreatic lipase)
- MOGAT3 (monoacylglycerol O-acyltransferase 3)
- APOC3 (apolipoprotein C3)
- CETP (cholesteryl ester transfer protein)
- CPT2 (carnitine palmitoyltransferase 2)
- P4HB (prolyl 4-hydroxylase subunit beta)
- CPT1B (carnitine palmitoyltransferase 1B)
- DGAT2 (diacylglycerol O-acyltransferase 2)
- MOGAT2 (monoacylglycerol O-acyltransferase 2)
- MTTP (microsomal triglyceride transfer protein)
- LIPA (lipase A, lysosomal acid type)
- CES1 (carboxylesterase 1)
- PLB1 (phospholipase B1)
- CEL (carboxyl ester lipase)
- LIPF (lipase F, gastric type)
- DGAT1 (diacylglycerol O-acyltransferase 1)
- LPL (lipoprotein lipase)
- CPT1A (carnitine palmitoyltransferase 1A)
- CD36 (CD36 molecule (CD36 blood group))
- LIPE (lipase E, hormone sensitive type)
- LIPG (lipase G, endothelial type)
- PNLIPRP2 (pancreatic lipase related protein 2 (gene/pseudogene))
- LIPC (lipase C, hepatic type)
- PNLIPRP1 (pancreatic lipase related protein 1)
- APOE (apolipoprotein E)
- MOGAT1 (monoacylglycerol O-acyltransferase 1)
- PNPLA3 (patatin like domain 3, 1-acylglycerol-3-phosphate O-acyltransferase)
- APOA4 (apolipoprotein A4)
- SLC27A1 (solute carrier family 27 member 1)
- PNPLA4 (patatin like domain 4, phospholipase and triacylglycerol lipase)
- APOB (apolipoprotein B)
